Organism: Caenorhabditis elegans
Source: WormBase phenotype annotations

Genes whose perturbation gives this phenotype (20):
- mac-1 (Protein mac-1): (RNAi) WBPaper00005707
- pod-2 (acetyl-CoA carboxylase;biotin carboxylase): (RNAi) WBPaper00038215
- let-767 (Very-long-chain 3-oxooacyl-coA reductase let-767): (RNAi) WBPaper00038215
- lpd-7 (Pescadillo homolog): (RNAi) WBPaper00005707
- lpd-2: (RNAi) WBPaper00005707
- cav-2 (Caveolin-2): (allele) WB:WBVar00249442
- lpd-5 (NADH dehydrogenase): (RNAi) WBPaper00005707
- F26E4.14 (ncRNA): (RNAi) WBPaper00005707
- hyl-2 (Ceramide synthase hyl-2): (allele) WBPaper00046527
- fat-7 (Delta(9)-fatty-acid desaturase fat-7): (RNAi) WBPaper00038215
- C37A5.11 (Very-long-chain 3-oxoacyl-CoA synthase): (RNAi) WBPaper00055626
- pry-1 (Axin-like protein pry-1): (allele) WBPaper00055626; (RNAi) WBPaper00055626
- sbp-1 (Processed sterol regulatory element binding protein sbp-1): (RNAi) WBPaper00005707; (RNAi) WBPaper00038215
- lpd-9: (RNAi) WBPaper00005707
- cox-5B (COX5B-domain-containing protein): (RNAi) WBPaper00005707
- lpd-3: (RNAi) WBPaper00005707
- fasn-1 (Fatty acid synthase): (RNAi) WBPaper00038215
- aak-2 (5'-AMP-activated protein kinase catalytic subunit alpha-2): (allele) WBPaper00032396
- nfu-1 (NFU1 iron-sulfur cluster scaffold homolog, mitochondrial): (RNAi) WBPaper00005707
- lpd-6 (Brix domain-containing protein): (RNAi) WBPaper00005707

Further genes annotated to more specific terms (11):
clk-1, coq-8, tag-307, linc-63, coq-2, coq-3, coq-4, sdha-1, coq-1, coq-6, coq-5

Phenotype: lipid depleted
Animals are unable to take up or store lipids. In C. elegans, this defect results in pale, skinny and arrested larva.
Identifier: WBPhenotype:0000026
Parent terms: is a fat content reduced
Child terms with annotated genes: coenzyme Q depleted (11)
